Stem cell, Skin, Melanoma
Homo sapiens, CellMarker 2.0

Cell Ontology: CL:0000034
Papers: Combined presentation and immunogenicity analysis reveals a recurrent RAS.Q62K neoantigen in melanoma. The Journal of clinical investigation 2021 (PMID 34651586)
Tissue: Skin
Condition: Melanoma

Marker genes (3):
- FOS (Fos proto-oncogene, AP-1 transcription factor subunit): review (PMID 34651586)
- SLAMF6 (SLAM family member 6): review (PMID 34651586)
- TCF7 (transcription factor 7): review (PMID 34651586)
